# parallel fiber

Organism: Bos taurus
Source: Gene Ontology annotations
Aspect: cellular component
Evidence codes: IEA electronic annotation

A parallel fiber results from the bifurcation of a cerebellar granule cell axon in the molecular layer into two diametrically opposed branches, that are oriented parallel to the long axis of the folium.

Genes annotated directly (1):
- DAB2IP (DAB2 interacting protein): located in, IEA

Identifier: GO:1990032
Parent terms: is a axon
